Organism: Homo sapiens
Source: Harmonizome dataset DISEASES Curated Gene-Disease Association Evidence Scores
Set type: disease
Association: gene-disease associations by integrating evidence from manual literature curation
Measurement: association by literature curation

Genes (17):
NSMF, GNRH1, FGF17, IL17RD, CHD7, SOX10, WDR11, HS6ST1, SEMA3A, PROKR2, FLRT3, ANOS1, FGF8, PROK2, DUSP6, FGFR1, SPRY4

Gene set: kallmann syndrome
OMIM mapping confirmed by DO. [SN]. (Human Disease Ontology, DOID_3614)
